histone H3K18 acetyltransferase activity
Schizosaccharomyces pombe, Gene Ontology annotations

Catalysis of the reaction: acetyl-CoA + histone H3 L-lysine (position 18) = CoA + histone H3 N6-acetyl-L-lysine (position 18).

Identifier: GO:0043993
Synonyms: histone acetylase activity (H3-K18 specific); histone acetyltransferase activity (H3-K18 specific); histone H3-K18 acetyltransferase activity; histone lysine N-acetyltransferase activity (H3-K18 specific)
Parent terms: is a histone H3 acetyltransferase activity
Aspect: molecular function
Evidence codes: IDA direct assay

Genes annotated directly (1):
- gcn5 (SAGA complex histone acetyltransferase catalytic subunit Gcn5): enables, IDA (happens during mitotic G1 phase; part of positive regulation of G1/S transition of mitotic cell cycle) PMID:31260531
